# preprotein binding

Organism: Rattus norvegicus
Source: Gene Ontology annotations
Aspect: molecular function
Evidence codes: IDA direct assay; IEA electronic annotation; IPI physical interaction

Binding to a preprotein, the unprocessed form of a protein destined to undergo co- or post-translational processing.

Genes annotated directly (3):
- Tomm40l (translocase of outer mitochondrial membrane 40 like): enables, IDA PMID:17437969; IEA
- Ngfr (nerve growth factor receptor): enables, IPI with RGD:10978 PMID:20036257
- Tomm40 (translocase of outer mitochondrial membrane 40): enables, IDA PMID:15347672; IEA

Identifier: GO:0070678
Synonyms: unprocessed protein binding
Parent terms: is a protein binding
